primary ciliary dyskinesia 23
Xenopus tropicalis, Alliance of Genome Resources disease annotations

A primary ciliary dyskinesia that is characterized by autosomal recessive inheritance with outer dynein arm defect, respiratory distress and recurrent upper and lower airway infections, and variable occurence of situs inversus and has material basis in homozygous or compound heterozygous mutation in the ARMC4 gene on chromosome 10p.

Identifier: DOID:0110609
Synonyms: CILD23; CILIARY DYSKINESIA, PRIMARY, 23, WITH OR WITHOUT SITUS INVERSUS
Parent terms: is a primary ciliary dyskinesia
Evidence codes: IEA electronic annotation

Associated genes (1):
- odad2 (outer dynein arm docking complex subunit 2): implicated via orthology, IEA based on ODAD2 (Hsa), Odad2 (Mmu)
